hypogonadotropic hypogonadism 7 with or without anosmia
Drosophila melanogaster, Alliance of Genome Resources disease annotations

A hypogonadotropic hypogonadism that has material basis in homozygous or compound heterozygous mutation in the GNRHR gene on chromosome 4q13, sometimes in association with mutation in another gene. No patients with anosmia have been reported.

Identifier: DOID:0090078
Synonyms: GNRHR-related condition; GNRHR-RELATED DISORDERS; HH7; idiopathic hypogonadotropic hypogonadism; IHH; ISOLATED CONGENITAL HYPOGONADOTROPIC HYPOGONADISM
Parent terms: is a autosomal recessive disease; is a hypogonadotropic hypogonadism
Evidence codes: IEA electronic annotation

Associated genes (3):
- AkhR (Adipokinetic hormone receptor): implicated via orthology, IEA based on GNRHR (Hsa), Gnrhr (Mmu)
- btl (breathless): implicated via orthology, IEA based on FGFR1 (Hsa)
- htl (heartless): implicated via orthology, IEA based on FGFR1 (Hsa)
